Organism: Homo sapiens
Source: miEAA, GO Annotations indirect mature

microRNAs (19):
hsa-miR-103a-3p, hsa-miR-221-3p, hsa-miR-26b-5p, hsa-miR-3122, hsa-miR-335-5p, hsa-miR-3616-3p, hsa-miR-3913-5p, hsa-miR-4436b-3p, hsa-miR-4463, hsa-miR-450a-1-3p, hsa-miR-4632-5p, hsa-miR-4747-5p, hsa-miR-5196-5p, hsa-miR-6513-5p, hsa-miR-6735-5p, hsa-miR-6879-5p, hsa-miR-7-5p, hsa-miR-7843-5p, hsa-miR-887-5p

microRNA set: regulation of synaptic transmission, glycinergic (GO:0060092)
